GO term: atrioventricular bundle cell differentiation
Species: Rattus norvegicus
Database: Gene Ontology annotations
Description: The process in which a relatively unspecialized cell acquires the specialized structural and/or functional features of a cell of the atrioventricular bundle. These cells are specialized cardiomyocytes that transmit signals from the AV node to the cardiac Purkinje fibers.
Identifier: GO:0003167
Synonyms: AV bundle cell differentiation
Parent terms: is a His-Purkinje system cell differentiation; part of bundle of His development
Aspect: biological process
Evidence codes: IEA electronic annotation; ISO sequence orthology

Genes annotated directly (3):
- Tbx5 (T-box transcription factor 5): involved in, ISO
- Irx3 (iroquois homeobox 3): involved in, IEA; ISO
- Tbx3 (T-box transcription factor 3): acts upstream of or within, ISO
